Organism: Macaca mulatta
Source: Gene Ontology annotations
Aspect: biological process
Evidence codes: IEA electronic annotation

Genes annotated directly: involved in, IEA (21):
- PDGFB (platelet derived growth factor subunit B)
- PPARD (peroxisome proliferator activated receptor delta)
- TGFB1 (transforming growth factor beta 1)
- SOX9 (SRY-box transcription factor 9)
- HDAC4 (histone deacetylase 4)
- NFIB (nuclear factor I B)
- NCOR1 (nuclear receptor corepressor 1)
- PPARA (peroxisome proliferator activated receptor alpha)
- ZNF512B (zinc finger protein 512B)
- HIF1A (hypoxia inducible factor 1 subunit alpha)
- NFATC4 (nuclear factor of activated T cells 4)
- ESR1 (estrogen receptor 1)
- NFATC3 (nuclear factor of activated T cells 3)
- RARA (retinoic acid receptor alpha)
- NCOR2 (nuclear receptor corepressor 2)
- BMP4 (bone morphogenetic protein 4)
- RELA (RELA proto-oncogene, NF-kB subunit)
- SRF (serum response factor)
- REST (RE1 silencing transcription factor)
- SMAD3 (SMAD family member 3)
- YY1 (YY1 transcription factor)

GO term: negative regulation of miRNA transcription
Any process that stops, prevents or reduces the frequency, rate or extent of microRNA (miRNA) gene transcription.
Identifier: GO:1902894
Synonyms: down regulation of pri-miRNA transcription from RNA polymerase II promoter; down-regulation of pri-miRNA transcription from RNA polymerase II promoter; downregulation of pri-miRNA transcription from RNA polymerase II promoter; negative regulation of microRNA gene transcription; negative regulation of miRNA gene transcription; negative regulation of pri-miRNA transcription by RNA polymerase II
Parent terms: is a negative regulation of DNA-templated transcription; is a regulation of miRNA transcription; is a negative regulation of miRNA metabolic process
Regulates: negatively regulates miRNA transcription
